# epinephrine biosynthetic process (GO:0042418)

Organism: Rattus norvegicus
Source: miEAA, GO Annotations indirect mature

microRNAs (1):
rno-let-7d-5p
